Organism: Homo sapiens
Source: Probes & Drugs

Targets (8):
- CYP1A2 (cytochrome P450 family 1 subfamily A member 2): biochemical pActivity 4.9
- CYP2C19 (cytochrome P450 family 2 subfamily C member 19): biochemical pActivity 5.6
- CYP2C9 (cytochrome P450 family 2 subfamily C member 9): biochemical pActivity 5.35
- CYP3A4 (cytochrome P450 family 3 subfamily A member 4): biochemical pActivity 4.9
- GAA (alpha glucosidase): biochemical pActivity 5.5
- KMT2A (lysine methyltransferase 2A): biochemical pActivity 5.05
- MEN1 (menin 1): biochemical pActivity 5.05
- RORC (RAR related orphan receptor C): biochemical pActivity 4.95

Compound: WAY-311451
